# PTF1A (pancreas associated transcription factor 1a)

Organism: Homo sapiens
Source: ChEA3 tissue library, muscle
Content: genes co-expressed with the factor in samples of this tissue

Co-expressed genes (300):
INSM2, TMPOP2, HELT, CRTAC1, ZCCHC12, CTD-2358C21.2, H2AC9P, NR5A1, H2BC16P, COLEC11, DKKL1, PDSS1P2, H3P26, ERO1B, TMEM132E, CXCR4, VN1R11P, GLS2, WNT1, GFI1, CCNO, GPC3, HMGN5, ANGPTL6, LAMC3,
CTD-2008P7.5, FGF20, NUP62CL, MMP23A, ADAMTSL2, UTF1, PRDM13, PODXL2, FUCA1, CFAP90, TCEA1P1, SLC25A47, EBF4, KCTD13, SPATS1, GC, CTSV, ADAMTS16, TBXT, HMX2, HMX3, ZIC3, RP11-81A1.8, TNR, CRISPLD1,
DPP10, RP5-862P8.2, NKX1-2, AMBP, RP11-791G16.5, XXBAC-BPGBPG24O18.1, BEX5, IL13RA1, ATP12A, AKAIN1, GLA, HOXD1, CSPG5, H4C7, GLB1L2, SEZ6L2, PABIR2, CRIPTOP7, SYCE1L, PSMB11, CCNE2, CNTN4, CTC-429C10.7, PRR18, NKX2-1,
CITED1, DLK1, ITIH2, SCML1, RBM11, MNX1, SHISAL2B, PGGT1BP1, TEX14, RIPPLY2, RP11-731C17.1, BEND4, IGLON5, SPINT2, B4GALT6, TMSB15B, COLEC10, FANCI, DLX4, SLAIN1, RHBDL3, MMD2, BEX2, PCDHGB4, CTD-2564P9.3,
NXT2, BARHL2, IRS4, ETNK2, KLRG2, FAM89A, GPC5, RPS2, C7, FOXB1, TSPAN6, GUSB, MLC1, KLHL4, SALL3, PSMC3IP, TMED4, TMEM106C, PPY2P, ZIC5, NKX2-8, RP11-423H2.1, CALCB, THOC3, LHX1,
GNG8, LRCH2, VN1R6P, RAC3, FOXA3, EEF1G, PCYOX1L, ZAR1L, ASF1B, RP11-165D20.1, CNFN, CENPH, CARMIL3, MAP7D2, GXYLT1, ZIC2, GALC, DHFR, OLIG2, ASIC1, SOX3, HMX1, TBC1D3P1, NTS, ESX1,
RPS4X, SERPINA4, PRPS1, NPY, ASTN1, SEPTIN3, C7orf57, HOXD13, VSIG10L, LSR, SMC1A, FGFBP3, LHFPL7, WHRN, PRR5-ARHGAP8, CLPSL2, GLO1, DSG2, RP6-24A23.6, TMSB15A, AC078899.4, TIMELESS, SLC12A5, CA11, SLC35D3,
UCP1, SPDYC, CRABP2, OR2W2P, KIAA1191, NUP210, MZT2A, E2F1, CDK2, SLC25A20P1, SCML2, CKMT1B, S100A8, AC015818.6, PTH2, GSTM3P1, AC105402.3, CKMT1A, DUSP9, SPINK2, UPF3B, HOXB9, PLAC1, NKX2-2, HOXD10,
GAD1, RFC5, NHLH2, SHISA8, MERTK, GDI1, CHCHD7, H2BW1, TXNDC16, CFAP119, SFTA3, RP5-1033H2.1, RP11-167H9.1, C22orf31, EVX2, KLK6, GPR101, CFI, DMBX1, GSX1, SRP9, TMEM229A, FOXC1, SOX21, ASCL1,
C8orf33, CDC7, SALL1, RP11-666A1.7, NKX2-4, RUMY4, AL049829.1, EPOP, LBR, ARF5, PRSS16, LINC03043, AC010240.3, GPR27, RFC2, ITGA8, HS6ST3, CDC45, TMEM254, RCN2, HIGD2B, LARGE2, PRPS1L1, PARP1, HPRT1,
PCDHGA10, CYCSP8, CCDC3, GCH1, ANKRD34B, SMIM45, RNF138, ROBO2, PRSS30P, EOMES, CDC25A, CD164L2, CNTN6, COL4A6, RHBDD3, RPL4, PDX1, RP11-746P2.3, ZKSCAN8P2, PMAIP1, RPL36A, PIGW, SULF2, EXO1, NMU,
TAC3, USP1, IL17F, TIMM17B, CBS, ZWINT, NAGA, CLUL1, ARF1, CTD-2319I12.9, CAMKV, MYT1, GSX2, AP000859.4, EDARADD, P2RX2, NTRK1, HDAC3, RPS3A, KRT18P55, KIAA0319, CALB2, LIG1, F12, PANX2
